Organism: Caenorhabditis elegans
Source: WormBase phenotype annotations

Genes whose perturbation gives this phenotype (37):
- acs-20 (long-chain-fatty-acid--CoA ligase): (RNAi) WBPaper00038430
- atn-1 (Alpha-actinin, sarcomeric): (RNAi) WBPaper00037606
- bar-1 (Beta-catenin/armadillo-related protein 1): (RNAi) WBPaper00038430
- cdc-42 (Cell division control protein 42 homolog): (RNAi) WBPaper00026657
- cua-1 (P-type Cu(+) transporter): (RNAi) WBPaper00038430
- cyk-1 (WAPL domain-containing protein): (RNAi) WBPaper00041258
- daf-16 (Forkhead box protein O): (RNAi) WBPaper00038430
- exc-14 (RING-type domain-containing protein): (RNAi) WBPaper00038430
- F53E2.2 (Actin-depolymerizing factor 1): (RNAi) WBPaper00038430
- hgap-2 (Ral GTPase-activating protein subunit alpha/beta N-terminal domain-containing protein;Rap-GAP domain-containing protein): (RNAi) WBPaper00038430
- lev-11 (Levamisole resistant protein 11;Tropomyosin;Tropomyosin isoforms a/b/d/f;Tropomyosin isoforms c/e): (RNAi) WBPaper00025227
- mag-1 (Protein mago nashi homolog): (RNAi) WBPaper00038430
- mei-1 (Meiotic spindle formation protein mei-1): (RNAi) WBPaper00041265
- pad-2 (GDP-fucose protein O-fucosyltransferase 2): (RNAi) WBPaper00024260
- pals-22 (Retrotrans_gag domain-containing protein): (RNAi) WBPaper00038430
- pat-3 (Integrin beta pat-3): (RNAi) WBPaper00026657
- rho-1 (Ras-like GTP-binding protein rhoA): (RNAi) WBPaper00032195
- sacm-1L (Phosphatidylinositol-3-phosphatase SAC1): (RNAi) WBPaper00038430
- sup-12 (RRM domain-containing protein): (allele) WB:WBVar00248713
- tbc-7 (Rab-GAP TBC domain-containing protein;TLDc domain-containing protein): (RNAi) WBPaper00038430
- tbx-8 (T-box transcription factor tbx-8): (RNAi) WBPaper00006477
- tlf-1 (TATA box-binding protein-like 1): (RNAi) WBPaper00038430
- top-1 (DNA topoisomerase 1): (RNAi) WBPaper00038430
- unc-105 (Degenerin-like protein unc-105): (allele) WB:WBVar00089537
- unc-112 (Protein unc-112): (allele) WB:WBVar00241329
- unc-15 (Paramyosin): (allele) WBPaper00000031
- unc-22 (Twitchin;non-specific serine/threonine protein kinase): (RNAi) WBPaper00001470
- unc-27 (Troponin I 2): (allele) WB:WBVar00142999; (allele) WB:WBVar00248850
- unc-45 (UNC-45/Cro1/She4 central domain-containing protein): (allele) WBPaper00000031
- unc-54 (Myosin-4): (allele) WBPaper00000031; (allele) WB:WBVar00241697; (RNAi) WBPaper00025227
- unc-60 (Actin-depolymerizing factor 2): (allele) WBPaper00000031; (RNAi) WBPaper00038430
- unc-82 (Protein kinase domain-containing protein): (allele) WB:WBVar00143842
- unc-94 (Tropomodulin): (RNAi) WBPaper00032351
- unc-96 (CRE-UNC-96 protein): (RNAi) WBPaper00027703
- unc-98 (Zinc finger protein unc-98): (RNAi) WBPaper00031500
- vps-33.1 (Vacuolar protein sorting-associated protein 33A): (RNAi) WBPaper00038430
- wip-1 (WH2 domain-containing protein): (RNAi) WBPaper00038430

Further genes annotated to more specific terms (243):
tns-1, pxl-1, ZK593.11, asd-2, sem-5, cst-2, unc-97, pfn-3, nsf-1, bre-1, ahsa-1, rab-8, elp-1, hpo-28, vpr-1, F42C5.9, cuc-1, vav-1, gst-12, spv-1, C43E11.9, eat-6, egl-27, F22B5.10, aman-1,
gldi-9, tre-1, cysl-1, K05F1.13, nstp-10, kin-10, C50F2.4, slc-5A12, pat-12, T27E9.2, unc-26, mtm-3, sdn-1, ztf-8, unc-78, T09A5.5, clp-1, C33D9.13, ZC395.4, tnt-3, T10B11.6, unc-120, vps-11, cpna-1, rbm-26,
D1007.4, pab-1, rha-2, F20D6.10, R02F2.7, fem-2, pigo-1, chp-1, ina-1, ztf-17, egl-3, F32B5.7, unc-61, T25G3.3, myo-3, egl-20, lgg-3, unc-46, haf-2, mir-356.1, atg-16.2, ZC487.1, sec-24.2, sod-1, nmy-2,
fbxl-1, unc-49, sur-2, unc-85, T10B11.8, ppk-1, ifa-3, sqt-3, mbd-2, swsn-7, cdc-6, bltp-3B, sdz-4, tomm-7, ufbp-1, azyx-1, pat-11, eftu-2, daf-18, erm-1, unc-43, clp-6, unc-95, R119.3, sca-1,
glb-10, F52A8.1, scc-2, mon-2, F46F11.1, mup-4, ttr-35, egl-19, dgk-2, cst-1, ZK1236.12, unc-71, tbce-1, apy-1, rol-3, lmn-1, unc-59, unc-103, unc-62, tra-3, ehbp-1, W04C9.4, cutc-1, asps-1, ptpn-22,
arf-1, tln-1, cul-3, itr-1, C10E2.2, ric-7, sma-1, pcbd-1, let-60, zyx-1, eat-18, C29F5.8, emb-9, lect-2, goa-1, vab-10, F32F2.4, arx-4, lron-12, mir-356.2, prmt-1, vps-32.1, T14A8.2, uig-1, unc-87,
daf-41, his-37, cnt-1, hlh-1, hgo-1, unc-90, trpp-11, clp-7, akt-1, tpi-1, crt-1, rbm-34, unc-89, ttr-36, unc-130, C47B2.2, pat-2, epi-1, C06A5.13, unc-5, lim-9, glb-18, ndus-8, F48E3.9, deb-1,
dep-1, lev-10, clc-3, pqn-59, mup-2, plc-3, act-1, let-75, act-3, mpst-1, dyn-1, dim-1, repo-1, C53B4.3, crml-1, F47F2.1, C27H6.9, F20D12.7, pat-6, unc-73, unc-84, met-2, C05D9.3, unc-32, fat-3,
pyk-2, unc-52, pat-4, Y105C5A.1268, nssp-4, fln-2, daf-2, sti-1, mpk-1, phaf-1, gst-40, F22F7.7, unc-29, rmd-2, unc-40, fbxa-114, gap-2, nhr-40, D2030.3, elt-6, lin-29, mel-26, ptp-1, K11D9.5, ttll-12,
Y1A5A.1, ebax-1, W04A8.4, ttr-6, clp-4, pat-9, inx-15, inso-1, mdh-2, ifa-1, fhod-1, abi-1, pmk-3, act-2, smn-1, nobh-1, unc-23, K05F1.14

Phenotype: body wall muscle morphology variant
Any variation in the morphological appearance of the body wall muscle compared to control animals.
Identifier: WBPhenotype:0000926
Parent terms: is a striated muscle morphology variant
Child terms with annotated genes: muscle birefringence variant (22); body wall muscle cell polarization variant (4); body wall muscle sarcomere morphology variant (258)
